# ANXA11

Organism: Homo sapiens
Source: miEAA, miRTarBase mature

microRNAs (29):
- hsa-miR-548ba
- hsa-miR-122-5p
- hsa-miR-3173-3p
- hsa-miR-5088-5p
- hsa-miR-7-5p
- hsa-miR-548ag
- hsa-miR-4428
- hsa-miR-124-3p
- hsa-miR-6891-5p
- hsa-miR-548ai
- hsa-miR-3158-3p
- hsa-miR-4453
- hsa-miR-4741
- hsa-miR-335-5p
- hsa-miR-1301-3p
- hsa-miR-25-3p
- hsa-miR-1224-5p
- hsa-miR-92a-3p
- hsa-miR-484
- hsa-miR-5579-3p
- hsa-miR-4675
- hsa-miR-4538
- hsa-miR-4446-3p
- hsa-miR-505-5p
- hsa-miR-320a-3p
- hsa-miR-4751
- hsa-miR-5004-5p
- hsa-miR-324-3p
- hsa-miR-570-5p
